Organism: Homo sapiens
Source: HGNC gene groups

Members (14):
- MAPK1 (mitogen-activated protein kinase 1)
- MAPK10 (mitogen-activated protein kinase 10)
- MAPK11 (mitogen-activated protein kinase 11)
- MAPK12 (mitogen-activated protein kinase 12)
- MAPK13 (mitogen-activated protein kinase 13)
- MAPK14 (mitogen-activated protein kinase 14)
- MAPK15 (mitogen-activated protein kinase 15)
- MAPK3 (mitogen-activated protein kinase 3)
- MAPK4 (mitogen-activated protein kinase 4)
- MAPK6 (mitogen-activated protein kinase 6)
- MAPK7 (mitogen-activated protein kinase 7)
- MAPK8 (mitogen-activated protein kinase 8)
- MAPK9 (mitogen-activated protein kinase 9)
- NLK (nemo like kinase)

Gene group: Mitogen-activated protein kinases (MAPK)
Mitogen-activated protein kinases also known as MAP kinases are serinetyrosine-specific protein kinases belonging to the CMGC (CDK/MAPK/GSK3/CLK) kinase group. The closest relatives of MAPKs are the cyclin-dependent kinases (CDKs). MAPKs are involved in directing cellular responses to a diverse array of stimuli, such as mitogens, osmotic stress, heat shock and proinflammatory cytokines. They regulate proliferation, gene expression, differentiation, mitosis, cell survival, and apoptosis - among many others. MAP kinases are found in eukaryotes only, but they are fairly diverse and encountered in all animals, fungi and plants, and even in an array of unicellular eukaryotes. References: PMID:17161475.
Identifier: HGNC group 651
Parent terms: subgroup of Mitogen-activated protein kinase cascade; subgroup of CMGC kinase families
